CREB3L2 (cAMP responsive element binding protein 3 like 2)
Homo sapiens, ChEA3 tissue library, upper GI

Content: genes co-expressed with the factor in samples of this tissue

Co-expressed genes (300):
MYH4, RARS1P1, RPL36AP10, KIF25, CNTNAP3P1, RP3-337H4.6, CSPG5, SDAD1, RP11-456P18.2, RP11-824M15.3, RP11-266L9.4, BRAF, GASK1A, TBX19, SSX2IP, SLF2, FDX2, DNAJC11, DHRS11, RPL10P14, SHROOM2, SH2B2, SMIM11B, AC079922.2, PTGER1,
STIM2, OR2A4, STPG4, FBRSL1, TMEM260, ZNF799, POLA2, AC006335.11, DPH1, ZNF846, C8orf82, IL27RA, BLOC1S4, RTN4IP1, PRR16, TOE1, SMPD1, DPT, LGALSL, CENPQ, PRPF40B, NFATC2, RP11-170N16.2, ADORA2A, PLEKHH2,
ELP1, NKAPL, TEDC2, IKBIP, PHF11, AC096949.1, PRSS37, C4orf51, ADAMTS16, RIPK3, PHETA1, AANAT, SETDB2, GOLGA6L22, TSPAN33, TP53INP1, COX19, CTD-2410N18.5, RPS4X, MGA, AIG1, JAGN1, AGTPBP1, SDK1, C10orf55,
DHX58, ATP13A1, UBA7, ACSF3, IL17RA, POLL, SLC2A9, CALN1, RP4-706A16.3, KBTBD12, EFNA4, RPS23P1, ADAMTS3, PMEL, RPL5P17, RP11-434D2.9, MPHOSPH10, TP53I13, CNOT3, CDCA7L, GTF3A, RPL37, MICAL2, HOXB4, ZNF214,
TNFSF15, HHLA1, CEP162, XRN1, EHMT1, APOL3, RPL23AP66, NAIF1, IGDCC4, ARHGAP6, RDH13, RPL18A, TAS2R30, PLSCR4, MAK16, AC009950.1, PPAT, TGFB2, COL13A1, VSTM4, RP5-1052I5.2, NSUN5, CALU, QDPR, GPR12,
MIDEAS, CRTAM, PIDD1, AP000347.4, IRF8, EDEM3, COMMD8, STT3A, RBM12, CD320, FHOD1, E2F1, WDHD1, NAV1, ELP4, GLIPR1L2, ETV5, SACM1L, AQP6, ADAM28, ZNF302, DHX34, KMT2C, TEK, CSTPP1,
BCL9, ADISSP, H6PD, CWF19L2, TFPT, LSM8, HYI, PICK1, H1-1, PRKAG1, MRM3, SUV39H2, RP13-228J13.5, RPL5, C3orf18, AGO3, ADGRL2, ATP1B2, PCIF1, PMVK, PTCD1, TNNT2, CBX8, SPRED3, ZNF496,
NHEJ1, NUDT1, OXNAD1, ADAMTS13, DMRTA1, CLDN6, SH3BP5L, CDH13, SPRED1, TSPAN14, SMYD4, TPTE2P6, SLC25A18, TWSG1, LRRTM2, FCF1, MTND4P30, CLEC4M, MRPL58, PLEKHF2, DNPH1, TRIM35, CTH, ODCP, RP11-762I7.5,
GOLGA6L10, COL15A1, KRCC1, CLEC3A, CAVIN3, MTM1, LEAP2, SPIN2B, ZFR, AGA, SLC25A3, GNPAT, PDZD4, ABHD12B, SYDE1, C5orf34, CYTH1, PHPT1, CRAT, ZNF559, ZNF366, PGM2, SGCE, COMMD3-BMI1, RP11-1021N1.1,
ANKRD17, FOXF1, TNFRSF1B, PLOD1, MGAT5B, ZBTB9, MMP19, IFNGR1, E2F5, INTS2, GRK2, EEPD1, TMEM185A, ZHX1, ISLR, PTS, RAVER2, DLD, DSE, MAML3, BBX, FCGRT, SLIT3, WDR77, NFAM1,
DPY19L4, FLAD1, CCNG1, ADAMTS10, GLT8D2, EIF2B4, SEZ6L2, PPFIA2, COPB1, SLC23A2, CA5A, SBF2, TNFAIP6, LAGE3, WIPF1, LRRC37A3, DPH2, CEP85L, ZNF22, SEPTIN7, TCEAL1, MBD3, RC3H1, APH1B, RCCD1,
RFT1, DNAJC2, RP11-492D6.3, NEU1, METTL3, SORBS3, ZNF526, CELF6, PPIH, CCL2, TRDMT1, SLITRK6, TTC38, RASSF2, SPIN3, CORO2B, SCUBE3, FZD2, PDE1C, NT5E, WIPI1, CHCHD3, HHIP, CCDC68, PKN1
